Organism: Homo sapiens
Source: miEAA, TransmiR Transcription factors precursor

microRNAs (157):
hsa-mir-3192, hsa-mir-7109, hsa-mir-3655, hsa-mir-4706, hsa-mir-3128, hsa-mir-6851, hsa-mir-630, hsa-mir-6505, hsa-mir-210, hsa-mir-151a, hsa-mir-5009, hsa-mir-6878, hsa-mir-25, hsa-mir-7106, hsa-mir-93, hsa-mir-6125, hsa-mir-1539, hsa-mir-200c, hsa-mir-5682, hsa-mir-1302-2, hsa-mir-1236, hsa-mir-6840, hsa-mir-6810, hsa-mir-454, hsa-mir-4748,
hsa-mir-5093, hsa-mir-185, hsa-mir-6857, hsa-mir-191, hsa-mir-766, hsa-mir-30e, hsa-mir-3162, hsa-mir-6515, hsa-mir-3680-2, hsa-mir-4690, hsa-mir-371a, hsa-mir-4472-2, hsa-mir-3940, hsa-mir-641, hsa-mir-6762, hsa-mir-568, hsa-mir-4435-2, hsa-mir-6894, hsa-mir-2116, hsa-mir-4482, hsa-mir-3130-2, hsa-mir-6073, hsa-mir-4295, hsa-mir-635, hsa-mir-141,
hsa-mir-4745, hsa-mir-339, hsa-mir-5585, hsa-mir-4750, hsa-mir-425, hsa-mir-4525, hsa-mir-6759, hsa-mir-12136, hsa-mir-6806, hsa-mir-5010, hsa-mir-3122, hsa-mir-4749, hsa-mir-3654, hsa-mir-1322, hsa-mir-637, hsa-mir-96, hsa-mir-6786, hsa-mir-629, hsa-mir-3680-1, hsa-mir-4727, hsa-mir-6733, hsa-mir-4708, hsa-mir-6895, hsa-mir-6755, hsa-mir-6842,
hsa-mir-6793, hsa-mir-1203, hsa-mir-769, hsa-mir-1288, hsa-mir-3165, hsa-mir-5088, hsa-mir-6772, hsa-mir-6773, hsa-mir-10396a, hsa-mir-3119-2, hsa-mir-4796, hsa-mir-6799, hsa-mir-4684, hsa-mir-4437, hsa-mir-611, hsa-mir-555, hsa-mir-3648-2, hsa-mir-3190, hsa-mir-4755, hsa-mir-130a, hsa-mir-4517, hsa-mir-4326, hsa-mir-3175, hsa-mir-3157, hsa-mir-6735,
hsa-mir-4756, hsa-mir-6719, hsa-mir-5094, hsa-mir-106b, hsa-mir-21, hsa-mir-7976, hsa-mir-6825, hsa-mir-4442, hsa-mir-301a, hsa-mir-638, hsa-mir-4723, hsa-mir-30c-1, hsa-mir-6783, hsa-mir-1294, hsa-mir-6766, hsa-mir-373, hsa-mir-1290, hsa-mir-3909, hsa-mir-6859-3, hsa-mir-6791, hsa-mir-640, hsa-mir-6877, hsa-mir-3611, hsa-mir-1307, hsa-mir-6729,
hsa-mir-663a, hsa-mir-6869, hsa-mir-4646, hsa-mir-4651, hsa-mir-183, hsa-mir-372, hsa-mir-101-2, hsa-mir-6884, hsa-mir-5584, hsa-mir-3191, hsa-mir-3181, hsa-mir-1292, hsa-mir-6769a, hsa-mir-4479, hsa-mir-4695, hsa-mir-4766, hsa-mir-4457, hsa-mir-128-1, hsa-mir-6751, hsa-mir-548d-1, hsa-mir-4485, hsa-mir-4999, hsa-mir-548at, hsa-mir-544b, hsa-mir-148b,
hsa-mir-548l, hsa-mir-1302-10, hsa-mir-548h-2, hsa-mir-761, hsa-mir-6883, hsa-mir-942, hsa-mir-6859-1

microRNA set: NIPBL
